# X-Linked Scapuloperoneal Muscular Dystrophy

Organism: Homo sapiens
Source: Rat Genome Database disease ontology annotations
Evidence codes: EXP inferred from experiment; IAGP association of genotype and phenotype

Genes annotated directly (1):
- FHL1 (four and a half LIM domains 1): EXP from CTD; IAGP from ClinVar; IAGP from OMIM; 2 more

Identifier: DOID:9001526
Synonyms: Scapuloperoneal Myopathy, FHL1-Related; SPM; X-Linked Dominant Scapuloperoneal Myopathy; X-linked scapuloperoneal syndrome; X-linked SPMD
Parent terms: is a scapuloperoneal myopathy
